clathrin coat of coated pit (GO:0030132)
Homo sapiens, miEAA, GO Annotations indirect mature

microRNAs (73):
hsa-miR-1-3p, hsa-miR-103a-3p, hsa-miR-106a-5p, hsa-miR-106b-5p, hsa-miR-10a-5p, hsa-miR-1184, hsa-miR-1205, hsa-miR-1233-3p, hsa-miR-124-3p, hsa-miR-155-5p, hsa-miR-15b-5p, hsa-miR-16-5p, hsa-miR-17-3p, hsa-miR-17-5p, hsa-miR-181a-5p, hsa-miR-181b-5p, hsa-miR-181c-5p, hsa-miR-181d-5p, hsa-miR-185-5p, hsa-miR-19a-3p, hsa-miR-19b-3p, hsa-miR-205-5p, hsa-miR-20a-5p, hsa-miR-20b-5p, hsa-miR-2467-3p,
hsa-miR-30a-5p, hsa-miR-30b-5p, hsa-miR-30c-1-3p, hsa-miR-30c-2-3p, hsa-miR-30c-5p, hsa-miR-30d-5p, hsa-miR-30e-5p, hsa-miR-3121-3p, hsa-miR-3158-5p, hsa-miR-3163, hsa-miR-3192-5p, hsa-miR-32-5p, hsa-miR-329-5p, hsa-miR-3609, hsa-miR-3678-3p, hsa-miR-374a-5p, hsa-miR-4257, hsa-miR-4292, hsa-miR-4306, hsa-miR-4644, hsa-miR-4760-3p, hsa-miR-4796-3p, hsa-miR-4803, hsa-miR-5007-3p, hsa-miR-510-3p,
hsa-miR-519a-3p, hsa-miR-519b-3p, hsa-miR-519c-3p, hsa-miR-519d-3p, hsa-miR-526b-3p, hsa-miR-548ah-5p, hsa-miR-558, hsa-miR-5739, hsa-miR-6731-5p, hsa-miR-6779-3p, hsa-miR-6788-5p, hsa-miR-6791-5p, hsa-miR-6801-5p, hsa-miR-6804-5p, hsa-miR-6878-5p, hsa-miR-759, hsa-miR-8085, hsa-miR-885-3p, hsa-miR-889-3p, hsa-miR-92a-3p, hsa-miR-92b-3p, hsa-miR-93-5p, hsa-miR-98-5p
